# PHLDB1

Organism: Homo sapiens
Source: miEAA, NPInter mature

microRNAs (48):
hsa-miR-1184, hsa-miR-1249-3p, hsa-miR-1282, hsa-miR-129-1-3p, hsa-miR-129-2-3p, hsa-miR-129-5p, hsa-miR-138-2-3p, hsa-miR-15a-3p, hsa-miR-15b-3p, hsa-miR-185-3p, hsa-miR-1909-3p, hsa-miR-1911-3p, hsa-miR-200b-3p, hsa-miR-200c-3p, hsa-miR-203a-3p, hsa-miR-214-3p, hsa-miR-216a-3p, hsa-miR-22-3p, hsa-miR-2278, hsa-miR-27a-3p, hsa-miR-31-3p, hsa-miR-3130-3p, hsa-miR-3183, hsa-miR-328-3p, hsa-miR-330-3p,
hsa-miR-361-3p, hsa-miR-377-3p, hsa-miR-379-3p, hsa-miR-411-3p, hsa-miR-4274, hsa-miR-429, hsa-miR-4306, hsa-miR-431-5p, hsa-miR-4325, hsa-miR-452-3p, hsa-miR-4644, hsa-miR-493-5p, hsa-miR-497-3p, hsa-miR-532-3p, hsa-miR-541-3p, hsa-miR-558, hsa-miR-613, hsa-miR-628-3p, hsa-miR-654-3p, hsa-miR-762, hsa-miR-9-5p, hsa-miR-92a-2-5p, hsa-miR-93-3p
